Organism: Homo sapiens
Source: GenCC gene-disease validity submissions

Genes (2):
- ALX4 (ALX homeobox 4): supportive (autosomal dominant, Orphanet) PMID:16319823
- MSX2 (msh homeobox 2): definitive (autosomal dominant, ClinGen) PMID:10742103 PMID:10742104; supportive (autosomal dominant, Orphanet) PMID:16319823; strong (autosomal dominant, PanelApp Australia) PMID:2359311 PMID:10742103

Disease: parietal foramina
Identifier: MONDO:0018953
